Relations of Homo sapiens KLK14 in curated interaction databases, through Pathway Commons

KLK14 interacts with CFTR (IntAct) [PMID 35156780]; CNNM4 (BioGRID) [PMID 33961781]; FNDC5 (BioGRID) [PMID 33961781]; GTPBP3 (BioGRID) [PMID 33961781]; LINC00839 (BioGRID) [PMID 30631154]; OR13C3 (BioGRID) [PMID 33961781].